GO term: alpha-1,6-mannosylglycoprotein 6-beta-N-acetylglucosaminyltransferase activity
Species: Sus scrofa
Database: Gene Ontology annotations
Description: Catalysis of the reaction: UDP-N-acetyl-D-glucosamine + N-acetyl-beta-D-glucosaminyl-1,2-alpha-D-mannosyl-1,3(6)-(N-acetyl-beta-D-glucosaminyl-1,2-alpha-D-mannosyl,1,6(3))-beta-D-mannosyl-1,4-N-acetyl-beta-D-glucosaminyl-R = UDP + N-acetyl-beta-D-glucosaminyl-1,2-(N-acetyl-beta-D-glucosaminyl-1,6)-1,2-alpha-D-mannosyl-1,3(6)-(N-acetyl-beta-D-glucosaminyl-1,2-alpha-D-mannosyl-1,6(3))-beta-D-mannosyl-1,4-N-acetyl-beta-D-glucosaminyl-R. Only branched mannose glycopeptides with non-reducing N-acetylglucosamine terminal residues act as acceptors.
Identifier: GO:0030144
Synonyms: alpha-1,3(6)-mannosylglycoprotein beta-1,6-N-acetylglucosaminyltransferase activity; alpha-1,6-mannosyl-glycoprotein 6-beta-N-acetylglucosaminyltransferase activity
Parent terms: is a acetylglucosaminyltransferase activity; is a catalytic activity, acting on a glycoprotein
Aspect: molecular function
Evidence codes: IBA biological aspect of ancestor; IEA electronic annotation

Genes annotated directly (2):
- MGAT5B (alpha-1,6-mannosylglycoprotein 6-beta-N-acetylglucosaminyltransferase B): enables, IEA; IBA
- MGAT5 (alpha-1,6-mannosylglycoprotein 6-beta-N-acetylglucosaminyltransferase): enables, IEA; IBA
